Organism: Danio rerio
Source: Alliance of Genome Resources disease annotations
Evidence codes: IEA electronic annotation

Associated genes (3):
- ndufc2 (NADH:ubiquinone oxidoreductase subunit C2): implicated via orthology, IEA based on NDUFC2 (Hsa)
- ndufa8 (NADH:ubiquinone oxidoreductase subunit A8): implicated via orthology, IEA based on NDUFA8 (Hsa)
- ndufb7 (NADH:ubiquinone oxidoreductase subunit B7): implicated via orthology, IEA based on NDUFB7 (Hsa)

Further genes annotated to more specific terms (37):
ndufaf4, ndufa2, ndufaf6, ndufs6, ndufa10, ndufb10, ndufs8b, ndufb3, acad9, ndufv1, timmdc1, ndufs2, ndufa1, ndufv2, ndufaf8, ndufs3, ndufa13, ndufb8, ndufa12, ndufs8a, ndufaf3, ndufaf1, ndufa9b, ndufs1, ndufs7,
foxred1, ndufa9a, ndufaf5, ndufa6, tmem126a, ndufa11, ndufs4, ndufaf2, ndufb9, nubpl, mtfmt, ndufb11

Disease: nuclear type mitochondrial complex I deficiency
A mitochondrial complex I deficiency that has material basis in mutation in a gene in the nuclear genome.
Identifier: DOID:0112065
Synonyms: MC1DN
Parent terms: is a mitochondrial complex I deficiency
Child terms with annotated genes: nuclear type mitochondrial complex I deficiency 6 (1); nuclear type mitochondrial complex I deficiency 25 (1); nuclear type mitochondrial complex I deficiency 5 (1); nuclear type mitochondrial complex I deficiency 22 (1); nuclear type mitochondrial complex I deficiency 18 (1); nuclear type mitochondrial complex I deficiency 31 (1); nuclear type mitochondrial complex I deficiency 20 (1); nuclear type mitochondrial complex I deficiency 9 (1); nuclear type mitochondrial complex I deficiency 1 (1); nuclear type mitochondrial complex I deficiency 10 (1); nuclear type mitochondrial complex I deficiency 13 (1); nuclear type mitochondrial complex I deficiency 15 (1); nuclear type mitochondrial complex I deficiency 17 (1); nuclear type mitochondrial complex I deficiency 24 (1); nuclear type mitochondrial complex I deficiency 32 (1); nuclear type mitochondrial complex I deficiency 8 (1); nuclear type mitochondrial complex I deficiency 4 (1); nuclear type mitochondrial complex I deficiency 2 (2); nuclear type mitochondrial complex I deficiency 29 (1); nuclear type mitochondrial complex I deficiency 19 (1); nuclear type mitochondrial complex I deficiency 26 (2); nuclear type mitochondrial complex I deficiency 23 (1); nuclear type mitochondrial complex I deficiency 21 (1); nuclear type mitochondrial complex I deficiency 11 (1); nuclear type mitochondrial complex I deficiency 27 (1); nuclear type mitochondrial complex I deficiency 34 (1); nuclear type mitochondrial complex I deficiency 7 (1); nuclear type mitochondrial complex I deficiency 3 (1); nuclear type mitochondrial complex I deficiency 14 (1); nuclear type mitochondrial complex I deficiency 28 (1); nuclear type mitochondrial complex I deficiency 16 (1); nuclear type mitochondrial complex I deficiency 33 (1); nuclear type mitochondrial complex I deficiency 30 (1); nuclear type mitochondrial complex I deficiency 12 (1); nuclear type mitochondrial complex I deficiency 35 (1)
